# microcephaly, epilepsy, and diabetes syndrome 2

Organism: Mus musculus
Source: Alliance of Genome Resources disease annotations
Evidence codes: IEA electronic annotation

A microcephaly, epilepsy, and diabetes syndrome that has material basis in homozygous mutation in the YIPF5 gene on chromosome 5q31.

Associated genes (1):
- Yipf5 (Yip1 domain family, member 5): implicated via orthology, IEA based on YIPF5 (Hsa)

Identifier: DOID:0070831
Synonyms: MEDS2
Parent terms: is a microcephaly, epilepsy, and diabetes syndrome
